Organism: Mus musculus (genes given as human orthologs)
Source: Harmonizome dataset MPO Gene-Phenotype Associations
Set type: phenotype
Association: gene-phenotype associations from phenotyping studies of knockout mice
Measurement: association by various assays depending on phenotype

Genes (20):
ACADM ACTA2 ATP7A COL1A1 COL3A1 CSF2 DES EFEMP2 ELN EMILIN1 FBLN5 FBN1 IDUA LOX MGP MUS81 POLDIP2 SLC2A10 TGFBR1 TGFBR2

Gene set: abnormal aorta elastic tissue morphology
any structural anomaly of the dense connective tissue which contains predominantly elastic fibers and is found in the tunica media of the aorta wall (Mammalian Phenotype Ontology, MP_0009862)
Link: http://www.informatics.jax.org/searches/Phat.cgi?id=MP:0009862
